# histone binding

Organism: Bos taurus
Source: Gene Ontology annotations
Aspect: molecular function
Evidence codes: IBA biological aspect of ancestor; IDA direct assay; IEA electronic annotation; IPI physical interaction; ISS sequence or structural similarity

Binding to a histone, any of a group of water-soluble proteins found in association with the DNA of eukaryotic or archaeal chromosomes. They are involved in the condensation and coiling of chromosomes during cell division and have also been implicated in gene regulation and DNA replication. They may be chemically modified (methylated, acetlyated and others) to regulate gene transcription.

Genes annotated directly (10):
- HMGB2 (high mobility group box 2): enables, IDA PMID:6227477; IEA
- TONSL (tonsoku like, DNA repair protein): enables, IEA; ISS
- TG (thyroglobulin): enables, IPI with UniProtKB:P43275 PMID:9664069
- AGER (advanced glycosylation end-product specific receptor): enables, IEA; ISS
- DNAJC2 (DnaJ heat shock protein family (Hsp40) member C2): enables, IEA; ISS
- COPRS (coordinator of PRMT5 and differentiation stimulator): enables, IEA; ISS; IBA
- NASP (nuclear autoantigenic sperm protein): enables, ISS; IBA
- SMARCA5 (SWI/SNF related, matrix associated, actin dependent regulator of chromatin, subfamily a, member 5): contributes to, IEA
- RNF8 (ring finger protein 8): enables, ISS; IBA; IEA
- HMGB1 (high mobility group box 1): enables, IDA PMID:6227477; IEA

Genes annotated directly: enables, IEA (57):
- SNCA (synuclein alpha)
- MCM3AP (minichromosome maintenance complex component 3 associated protein)
- PIH1D1 (PIH1 domain containing 1)
- MCM2 (minichromosome maintenance complex component 2)
- KDM5B (lysine demethylase 5B)
- JAK2 (Janus kinase 2)
- DTX3L (deltex E3 ubiquitin ligase 3L)
- DNAJC9 (DnaJ heat shock protein family (Hsp40) member C9)
- RBBP5 (RB binding protein 5, histone lysine methyltransferase complex subunit)
- RCC1 (regulator of chromosome condensation 1)
- BRD7 (bromodomain containing 7)
- KDM5A (lysine demethylase 5A)
- HDAC2 (histone deacetylase 2)
- PARP9 (poly(ADP-ribose) polymerase family member 9)
- NOC2L (NOC2 like nucleolar associated transcriptional repressor)
- SMARCA4 (SWI/SNF related, matrix associated, actin dependent regulator of chromatin, subfamily a, member 4)
- SFMBT2 (Scm like with four mbt domains 2)
- PRMT7 (protein arginine methyltransferase 7)
- IPO7 (importin 7)
- USP3 (ubiquitin specific peptidase 3)
- SMARCA2 (SWI/SNF related, matrix associated, actin dependent regulator of chromatin, subfamily a, member 2)
- PHF14 (PHD finger protein 14)
- MLLT3 (MLLT3 super elongation complex subunit)
- DAXX (death domain associated protein)
- SIRT1 (sirtuin 1)
- SAP30L (SAP30 like)
- HAT1 (histone acetyltransferase 1)
- ATRX (ATRX chromatin remodeler)
- CTCFL (CCCTC-binding factor like)
- MLLT10 (MLLT10 histone lysine methyltransferase DOT1L cofactor)
- USP49 (ubiquitin specific peptidase 49)
- SPHK2 (sphingosine kinase 2)
- STPG4 (sperm-tail PG-rich repeat containing 4)
- ZNHIT1 (zinc finger HIT-type containing 1)
- HINFP (histone H4 transcription factor)
- SFMBT1 (Scm like with four mbt domains 1)
- E1BMK2
- CHD5 (chromodomain helicase DNA binding protein 5)
- KDM1B (lysine demethylase 1B)
- BCAS3 (BCAS3 microtubule associated cell migration factor)
- PWWP2A (PWWP domain containing 2A)
- KMT5C (lysine methyltransferase 5C)
- RSF1 (remodeling and spacing factor 1)
- WRAP53 (WD repeat containing antisense to TP53)
- MLLT6 (MLLT6, PHD finger containing)
- RAG1 (recombination activating 1)
- IPO9 (importin 9)
- DEK (DEK proto-oncogene)
- NBN (nibrin)
- UHRF2 (ubiquitin like with PHD and ring finger domains 2)
- BRDT (bromodomain testis associated)
- WDTC1 (WD and tetratricopeptide repeats 1)
- NCAPD2 (non-SMC condensin I complex subunit D2)
- H2BC1 (H2B clustered histone 1)
- UIMC1 (ubiquitin interaction motif containing 1)
- SUPT6H (SPT6 homolog, histone chaperone and transcription elongation factor)
- ZZEF1 (zinc finger ZZ-type and EF-hand domain containing 1)

Genes annotated directly: enables, IBA (38):
A0A3Q1LQC2 ANP32A ANP32B ATAD2 ATAD2B CHD3 CHD4 CHD6 CHD7 E1BCL3 G3MX35 G3X7M5 INO80 L3MBTL1 L3MBTL2 L3MBTL3 LOC112441545 MYSM1 NAP1L1 NAP1L4 NCAPD3 NPM1 NPM2 NPM3 PHC1
PHC2 PTMS RBBP7 SAMD7 SBNO1 SBNO2 SCML1 SCML2 SCML4 SMARCC1 TSPY TSPYL1 TSPYL2

Genes annotated directly: enables, IEA; IBA (5):
HJURP, RBBP4, HPF1, PHF6, PTMA

Genes annotated directly: enables, ISS (5):
APLF GRWD1 PKN1 RNF20 UHRF1

Genes annotated directly: enables, ISS; IEA (6):
- GLYR1 (glyoxylate reductase 1 homolog)
- PRKCB (protein kinase C beta)
- PRMT6 (protein arginine methyltransferase 6)
- RNF168 (ring finger protein 168)
- USP16 (ubiquitin specific peptidase 16)
- VPS72 (vacuolar protein sorting 72 homolog)

Genes annotated directly: enables, IBA; IEA (6):
- AIRE (autoimmune regulator)
- SPTY2D1 (SPT2 chromatin protein domain containing 1)
- ASF1A (anti-silencing function 1A histone chaperone)
- ASF1B (anti-silencing function 1B histone chaperone)
- BAZ1B (bromodomain adjacent to zinc finger domain 1B)
- CHD8 (chromodomain helicase DNA binding protein 8)

Identifier: GO:0042393
Parent terms: is a protein binding
